positive regulation of endothelial cell chemotaxis
Canis lupus familiaris, Gene Ontology annotations

Any process that activates or increases the frequency, rate or extent of endothelial cell chemotaxis.

Identifier: GO:2001028
Parent terms: is a positive regulation of endothelial cell migration; is a positive regulation of chemotaxis; is a regulation of endothelial cell chemotaxis
Regulates: positively regulates endothelial cell chemotaxis
Child terms with annotated genes: positive regulation of endothelial cell chemotaxis to fibroblast growth factor (1)
Aspect: biological process
Evidence codes: IEA electronic annotation; ISS sequence or structural similarity

Genes annotated directly (4):
- LGMN (legumain): involved in, IEA
- MET (MET proto-oncogene, receptor tyrosine kinase): involved in, IEA; ISS
- P2RX4 (purinergic receptor P2X 4): involved in, IEA
- PRKD2 (protein kinase D2): involved in, IEA

Further genes annotated to more specific terms (1):
FGF16
